# MAP3K8

Organism: Homo sapiens
Source: Harmonizome dataset KEA Substrates of Kinases
Set type: kinase
Association: substrate-kinase associations from low-throughput or high-throughput phosphoproteomics data
Measurement: association by data aggregation

mitogen-activated protein kinase kinase kinase 8. This gene is an oncogene that encodes a member of the serine/threonine protein kinase family. The encoded protein localizes to the cytoplasm and can activate both the MAP kinase and JNK kinase pathways. This protein was shown to activate IkappaB kinases, and thus induce the nuclear production of NF-kappaB. This protein was also found to promote the production of TNF-alpha and IL-2 during T lymphocyte activation. This gene may also utilize a downstream in-frame translation start codon, and thus produce an isoform containing a shorter N-terminus. The shorter isoform has been shown to display weaker transforming activity. Alternate splicing results in multiple transcript variants that encode the same protein. [provided by RefSeq, Sep 2011] (NCBI Entrez Gene Database, 1326)

Genes (20):
- ABL1 (ABL proto-oncogene 1, non-receptor tyrosine kinase)
- CDK1 (cyclin dependent kinase 1)
- CHEK1 (checkpoint kinase 1)
- CREB1 (cAMP responsive element binding protein 1)
- EIF4EBP1 (eukaryotic translation initiation factor 4E binding protein 1)
- EIF4G1 (eukaryotic translation initiation factor 4 gamma 1)
- EZR (ezrin)
- H2BC3 (H2B clustered histone 3)
- MAP2K1 (mitogen-activated protein kinase kinase 1)
- MAP2K2 (mitogen-activated protein kinase kinase 2)
- MAP2K3 (mitogen-activated protein kinase kinase 3)
- MAP2K6 (mitogen-activated protein kinase kinase 6)
- MAP3K14 (mitogen-activated protein kinase kinase kinase 14)
- MAPK1 (mitogen-activated protein kinase 1)
- MAPK3 (mitogen-activated protein kinase 3)
- MSN (moesin)
- PLK1 (polo like kinase 1)
- RDX (radixin)
- RIPK1 (receptor interacting serine/threonine kinase 1)
- RPS6KA1 (ribosomal protein S6 kinase A1)

Link: http://www.ncbi.nlm.nih.gov/gene/1326
